Keshan disease
Danio rerio, Alliance of Genome Resources disease annotations

A nutritional deficiency that is disease characterized by a cardiomyopathy secondary to selenium deficiency.

Identifier: DOID:0050083
Parent terms: is a cardiomyopathy; is a nutritional deficiency disease; is a Enterovirus Infections
Evidence codes: IEA electronic annotation

Associated genes (5):
- cyp1a (cytochrome P450, family 1, subfamily A): marker via orthology, IEA based on CYP1A1 (Hsa)
- cyp2y3 (cytochrome P450, family 2, subfamily Y, polypeptide 3): marker via orthology, IEA based on CYP2C19 (Hsa)
- gpx1a (glutathione peroxidase 1a): implicated via orthology, IEA based on GPX1 (Hsa)
- gpx1b (glutathione peroxidase 1b): implicated via orthology, IEA based on GPX1 (Hsa)
- si:zfos-411a11.2 (si:zfos-411a11.2): marker via orthology, IEA based on CYP2C19 (Hsa)
